Organism: Canis lupus familiaris
Source: Gene Ontology annotations
Aspect: molecular function
Evidence codes: IBA biological aspect of ancestor; IEA electronic annotation

Genes annotated directly (1):
- HLCS (holocarboxylase synthetase): enables, IEA; IBA

GO term: biotin--[biotin carboxyl-carrier protein] ligase activity
Catalysis of the reaction: ATP + biotin + L-lysyl-[protein] = AMP + diphosphate + H+ + N(6)-biotinyl-L-lysyl-[protein].
Identifier: GO:0004077
Synonyms: biotin-protein ligase activity
Parent terms: is a ligase activity, forming carbon-nitrogen bonds; is a catalytic activity, acting on a protein
